GO term: establishment of neuroblast polarity
Species: Xenopus laevis
Database: Gene Ontology annotations
Description: The specification and formation of the apicobasal polarity of a neuroblast cell, a progenitor of the central nervous system.
Identifier: GO:0045200
Synonyms: establishment of neuroblast cell polarity
Parent terms: is a establishment of cell polarity; is a establishment or maintenance of neuroblast polarity
Aspect: biological process
Evidence codes: ISS sequence or structural similarity

Genes annotated directly (1):
- fgf13.L (fibroblast growth factor 13 L homeolog): acts upstream of or within, ISS
